WP_GLP_1_SECRETION_FROM_INTESTINE_TO_PORTAL_VEIN
Homo sapiens, MSigDB 2026.2.Hs, WikiPathways

GLP 1 secretion from intestine to portal vein

Exact source: WP5446

Members (5):
- GCG (glucagon)
- GNAQ (G protein subunit alpha q)
- PCSK1 (proprotein convertase subtilisin/kexin type 1)
- SLC2A2 (solute carrier family 2 member 2)
- SLC5A1 (solute carrier family 5 member 1)
